Organism: Homo sapiens
Source: Enrichr library Rummagene signatures
Set type: gene sets mined from supplementary tables of open-access papers
Resource: https://rummagene.com/

Labelled down (124):
ABCB11, ACACB, ALB, ANTXR1, AR, ARHGAP29, ARL15, ATG16L2, ATP2B1, ATP8A1, AUTS2, BHLHE41, BIN1, BMP6, BMX, BOK, C1QTNF3, CADM1, CCDC83, CD83, CDCA7, CDCA7L, CDH26, CHML, CMPK2,
CNKSR3, COL2A1, CYP2J2, DAPK1, DIXDC1, DPYSL5, EBF2, EXPH5, EYA2, FAM111A, FAM117B, FAM234B, FFAR2, FIGNL1, FLNB, FOXQ1, FRMD3, FRY, GASK1B, GC, GLCCI1, GPER1, GRAMD2A, GRB10, HMGCS2,
HOXC13, HSD3B1, HSD3B2, IGSF3, JAKMIP1, KBTBD11, KCNN3, KDM6A, KLHL13, LGI2, LRIG3, LRRC4C, MAN1A1, MANBA, MANEA, MATN2, MCTP1, NCAM2, NEURL1, NFATC2, PALMD, PAQR5, PARD3B, PGAP1, PIGZ,
PIK3R1, PKIB, PKNOX2, PLEKHH1, PLPPR1, PPFIA2, PREX1, PRUNE2, PTGS1, PTK7, PTP4A3, PTPRU, RASL11B, RAVER2, RIT2, RNF144A, RNF144B, SCUBE2, SEPTIN11, SGMS1, SLC16A10, SLC25A48, SLC27A2, SLC30A4, SLC7A2,
SLIT3, SMOC2, SORL1, SOWAHB, SPRY1, SRGAP3, SSBP2, ST7, STK3, STXBP5L, SYNM, SYT17, TARBP1, TENT5C, TLR5, TMEM117, TMEM62, TNFSF15, TP53INP1, TRIB1, TRIM2, TSPAN3, VDR, WNT5A

Gene set: PMC5629025-elife-27159-fig1-data1.xlsx-Direct AR Target genes-Control Only Down-Regulated Genes
Study: PMC5629025
